Organism: Mus musculus
Source: CellMarker 2.0
Tissue: Bone marrow
Condition: normal

Marker genes (2):
- Alas2 (aminolevulinic acid synthase 2, erythroid): experiment (PMID 31291568)
- Hbb-bs (hemoglobin, beta adult s chain): experiment (PMID 31291568)

Cell type: Late erythroid cell, Bone marrow
Papers: Mapping Distinct Bone Marrow Niche Populations and Their Differentiation Paths. Cell reports 2019 (PMID 31291568)
